xenobiotic export from cell
Sus scrofa, Gene Ontology annotations

The directed movement of a xenobiotic from a cell, into the extracellular region. A xenobiotic is a compound foreign to the organism exposed to it. It may be synthesized by another organism (like ampicilin) or it can be a synthetic chemical.

Identifier: GO:0046618
Parent terms: is a xenobiotic transport; is a transmembrane transport; is a export from cell
Child terms with annotated genes: xenobiotic detoxification by transmembrane export across the plasma membrane (5)
Aspect: biological process
Evidence codes: IEA electronic annotation

Genes annotated directly (2):
- ABCA3 (ATP binding cassette subfamily A member 3): involved in, IEA
- ABCC2 (ATP binding cassette subfamily C member 2): involved in, IEA

Further genes annotated to more specific terms (5):
LOC102157639 RALBP1 SLC17A3 SLC47A2 SLC67A1
